microRNA set: Nap1l1
Species: Mus musculus
Database: miEAA, NPInter mature

microRNAs (2):
- mmu-miR-182-5p
- mmu-miR-96-5p
